Organism: Mus musculus (genes given as human orthologs)
Source: Harmonizome dataset Allen Brain Atlas Adult Mouse Brain Tissue Gene Expression Profiles
Set type: tissue
Association: gene-tissue associations by differential expression of gene across tissues
Measurement: gene expression by in situ hybridization

High expression (1020):
CTNNA3 DRC3 SPATA18 LRATD2 METTL27 ODAD3 YWHAG FOXJ1 TTLL6 GABBR1 NPR1 C22orf23 CFAP43 HMCN1 ODAD2 C20orf96 CEBPG SAXO2 RWDD3 PTGDR2 NADK SLC25A18 DNAH6 SQLE ARMCX1
CFAP100 BDH2 UBAP2 KIF27 ZBBX SLITRK6 RSPH4A CASKIN1 PPIL6 IKZF4 DNAJB13 CDHR4 EEF2KMT DYNLT4 LEFTY2 B3GNT1 HSD17B6 DNAH5 MEIG1 SPAG8 TOM1L1 CCR8 STOML3 HARBI1 CFAP141
TULP3 ARMC3 SPP2 CFAP161 DEF8 TYMP CFAP52 INSL6 SLC51B NECAB3 AS3MT DYDC2 USH2A DALRD3 SNTB1 IP6K1 TAF4B CCDC89 TEKT4 DRC1 ENKUR KCTD14 C10orf53 CPNE3 CCDC171
VWA3A ALDOC GNRHR CEP128 ARL4A RAB34 PKD2L2 GTPBP1 FADS1 PCED1B CA3 ZNF384 PDCD1LG2 CFAP221 CCSER1 FRMPD2 NEDD9 KLK14 ITGA2B SPDEF ATE1 MORC3 EXOSC5 CFAP157 FSIP1
DRC9 DNAI3 RIIAD1 KRT75 RAD23B PDIA4 AXIN2 CCDC60 JPT2 MROH6 CCER1 CIMIP5 DRC2 KCTD8 VWA5B1 TM4SF1 GK5 KLRD1 SEC24D CYC1 CFAP54 KIFC2 OR2AG1 LRRC18 MYNN
APOBEC3B USP53 CHEK2 CPD DUSP11 HUWE1 TMEM216 PCDHGB6 KRT71 C2orf81 NFKB2 KIAA0040 STK33 APOBEC2 INHBE RPL13 FEM1B NIPAL2 NUB1 MDH1B DVL1 NAP1L5 TUBGCP3 GKN1 GPR179
ZNF879 CYP2C18 FXR2 TK1 ATP6V0E2 CHRNA3 SNAPC5 MRRF GON4L CRELD1 TSR2 RPGR IFT81 MYCBP SPRYD7 KRT76 EME1 CCDC90B RBIS SHC3 SLC15A3 PCDHGB7 LCA5 HINT3 PDE6C
CTRL TTC29 CRELD2 ICE2 DDX50 TRIM8 GPM6A DNAH9 STPG4 VRK1 KRTCAP3 MRO QPRT GDF6 TTC27 DGAT1 TEX9 RASSF1 TXNIP SPINDOC TDRD1 RIMOC1 CA9 RPL27A PDS5A
FTMT TICAM1 HPN DNAI7 MESP1 SSPOP NLRP9 ZNF467 ODAD1 CACFD1 MSX1 FAM161B GIMAP1-GIMAP5 HAUS1 RNF169 SMIM5 FXYD3 TGIF2 GNPDA2 TSPAN6 FCN1 SEPTIN12 MORN5 TMEM47 RSBN1L
BLTP1 AGTRAP IFT46 DDX3X VPS18 CR1L WWP2 CDKN3 PIGB WDR27 PIERCE1 CKAP2 NUPR2 DLEC1 MORN3 MARVELD1 PDIA2 GOT1L1 BMPR1B CCDC57 XKR8 UGT2A2 PAX3 DNAH12 ANXA2
TEKT1 CUBN PDXK TMEM8B TBKBP1 RUMY1 SERPINB4 SF3A3 HSPH1 NR0B1 FGF16 NPEPL1 BNIP3L SPEF1 AIDA PSMB4 NKTR HIPK1 NKAIN3 DNAI4 NHLH2 SYK SPACA9 GPR151 PTBP1
ZNF91 SPMAP1 CAPSL CCL17 LRRC3B UVSSA MAP10 USP9X CYTH2 PRDX6 ADGRF4 CFAP410 OSBPL1A CNTRL NOVA1 ARV1 MON1B ARHGAP30 SERPINB8 ASL HPSE2 HEXD PSMC3IP MYF5 KMT2E
KIDINS220 C11orf65 FAM8A1 AKNA RBPMS TBCD ETV4 CHORDC1 STK3 STX7 CRB2 SNAPIN ABCG2 USP19 PRPS1L1 SUCLG2 KDM4D SCTR AK7 SLC35E3 PPEF2 RTP1 SLC5A9 CDH5 GALNT7
EMP1 DNAJC27 WWTR1 MAPK8IP3 AMTN OR9A2 PISD DYNLT5 TRIM63 WDR83 USF1 NHLRC3 BCAR3 ANKRD44 OR5AR1 WDR77 SERTAD3 RPL6 LARP7 TNFSF13 COLEC10 TSHZ2 CEMIP2 ZNRF4 OR52D1
PCNX3 KIF24 ZNF780A ELP2 GMNC YAE1 IK WDFY1 IFITM3 PREPL DNAJA3 SLC38A10 TMEM126A CIAO2A PADI2 AMN1 MUSK TACC3 FHAD1 CLIC6 NPR2 FBXO25 GJA1 IZUMO3 TMPO
SLF1 RCN2 MCOLN1 GPBP1 NIPAL3 CAPN6 BBS9 FBXW8 STRA8 DDO TTLL9 AGXT MS4A13 MAN2B2 DGKQ MGAT4C LEP NEXN ATP13A5 HDHD3 SUCO ARFGAP2 CDK5 SOCS3 COL11A2
XBP1 CACHD1 ASCC1 COL5A3 VPS36 ACTR1B HERC2 KIRREL2 PMPCA OR4E2 IL4I1 CCDC13 PPY ALDH16A1 MTNAP1 WFIKKN2 TMEM39B PARP4 DOP1B CSNK1G3 ANKRD13D USF3 PTPDC1 PATL2 IQCB1
ZNF692 ELL3 ZFHX4 OR6N1 CREBRF ARRDC3 NPAS1 MICALL1 CDC42BPG MDM4 KCNK7 LOC100130301 MORN2 COLGALT1 IFT27 DAPP1 COQ4 ACSM2A KLK12 TAFA5 LRFN5 GGNBP2 TAF1 ACOX1 EQTN
CCDC39 TUBAL3 GPRC5C SLC17A9 CHCHD1 DNAAF3 DSG2 LRRC43 BABAM1 IFNE PTPN1 PDLIM4 TSNAXIP1 ZFP41 LAMP2 OR2B11 FAM90A1 IQUB ZNF777 CD63 TMEM52 OR4N5 DRC11 RFX6 LYRM2
NTSR2 UBE2U SS18 CHIA HVCN1 CCL25 AGBL5 UBE2J1 KLRG2 HSPA5 EBPL ZNF286A ARHGAP10 YARS2 SBK3 CPXCR1 NUP133 ACTL6A COL15A1 MRPL33 SMAP2 NECTIN2 CST11 LCTL RFX7
SPAG6 GLYCTK AMOTL2 CD69 KIAA0825 LGALS3BP IDUA ZPLD1 INTS8 ZBTB4 CCDC191 DMRTB1 SNAP47 TMEM160 CCDC28A AKAP14 ENTPD5 CMTM7 WRNIP1 MME PHF7 MCM7 EXOSC10 RHPN1 YWHAQ
THNSL2 MRPL4 QPCTL GDF5 DNAJC17 CMA1 MPEG1 EIF3I FARSB WDHD1 KREMEN1 ANTXR2 CD109 CEP112 PPIG BLOC1S2 FADS2 PEAR1 GPAT3 SGSM1 ZFP57 PRAM1 TRIM10 JAK1 PLEKHB2
HSP90B1 FAM181B CNMD CDH20 VPS51 WDR44 ALPI NMNAT2 CCDC47 ACMSD KLHL41 FREM2 SRSF1 CYP2J2 PCDHGB4 EFCC1 RAC3 CA5A AMT ST8SIA3 ZBTB7B USP31 TLCD4 FXYD6 TMTC4
PCDHGA10 FAM234A UPK3B ANKUB1 ANKRD23 FAM229B TNNI3 SMYD3 RAB33A CCT2 SETDB2 ATP6V1C1 SPMIP10 GRIN2D ZFYVE26 PCDHGB3 NAALADL2 RAB3GAP1 PNMA8B CRYBG3 CTBP1 PSD4 KRT81 CIMIP4 DNAJC4
CIB2 EIF3G HLF ECT2 VEZF1 ANKRD61 KIZ PCSK4 REG3A DCTN1 PLCG1 SPSB3 LGALS3 GZMK MTRFR SRP72 HEATR6 DZIP3 VSIR IFT38 GBP7 TCOF1 SEMA6C LIN37 SLC16A13
TBC1D16 ADAM15 DNASE1 UBE2O ARCN1 TM7SF3 ADAM32 ALDH4A1 ZFYVE16 PAPSS2 EAF2 SERPIND1 ZNF354B WDR38 L3MBTL4 PHLPP2 FAM20B SDR16C5 RNF41 RXFP4 ALG14 RUSC2 PDGFRA BMX FERMT1
ZNF800 CRISPLD1 MAP3K19 PNMA5 TMEM176B SCNN1A SLC6A11 SERPINF2 PAX6 TP53I13 PCYT2 ZSCAN26 DXO ZDHHC1 NEU4 AP3M1 VPS26C SPOCK1 CUEDC1 DNAH7 BEX4 AGMO ZAP70 NUDT2 LIMD1
LRAT CLNK MICOS13 SCAF11 BIRC6 TMIGD1 SH2D7 ZNF423 CCR10 FAM227A GABPB2 MKI67 ADAM21 DYNLT1 HGD WHR1 TIMP2 SCUBE3 POFUT2 PTCHD1 GNAI2 GYS2 CNOT2 UNC80 ETNK1
PARP10 FCGR2B DKK4 VWA3B GPC5 FAM234B IL18RAP PCF11 IMMP2L PRPF6 ERCC5 NOTCH4 FLYWCH1 STAU2 CD83 SYT4 DNAH11 STARD4 TRPM7 EOGT OTX2 CERS3 PRXL2A FBXO16 CNTNAP4
NWD2 OR3A3 SRCAP RALYL SLC5A7 STRA13 ZFP90 C7orf25 MANBA ARHGEF28 MSANTD1 STX5 PPARD SLC67A1 DUS3L RPSA CELSR1 NPTX2 PPP1R3F NBAS DENND2B CFI MKLN1 PRMT2 MIA
NMRAL1 ATP5MC3 IGSF8 DDX24 PGLYRP3 MYRFL NADK2 MINDY4 ESAM CCDC180 GRIP2 LOC100652824 PKD1L2 CHIT1 OAT TACR1 EFCAB5 FAM170A CFAP251 PLA2G4E SMARCA5 MALL AGXT2 RGMA FAM185A
IFRD2 ARHGEF15 LPAR5 MRPL13 ANKRD52 AKR7A2 CCDC177 ANKRD24 ROPN1L TRAF3IP2 CDON PITHD1 TPPP3 C1QTNF3 DNM1 NTN3 PCDHGA5 DDX47 SCGN APEH RBPMS2 PPP2R3A CLEC18B COG4 SIX5
BLTP2 LAMP3 TNFSF18 HIF3A SLIT2 BPIFC SKP2 CAPS2 SDC2 TATDN3 TRUB1 NADSYN1 VAPB ABCC4 UGT2B7 RPL21 PRPS2 ECE2 UBE2T C5 SSR1 CNOT8 OR1D2 FRMPD1 CSPP1
RPL15 PJA1 RDH10 CHPT1 MAP4K1 TMED6 ANXA1 EPHA1 DNAJC3 EPCIP TUBGCP5 CSTF2 PTOV1 MAB21L3 POLB OR1Q1 ENPP1 NLRC5 COBLL1 KLHL18 MASTL BACE1 GABRR2 HPRT1 GPR156
ZNF608 ABRACL PKIA SELENOS BSCL2 OR1J1 ASPA ATG14 H2BC7 C9orf50 CIMAP1C ST8SIA2 FANK1 FFAR2 CFAP69 LUC7L2 EXOC3L4 NFATC3 ANO1 FANCD2OS MFSD1 LRRN4 TRPM1 TFAM CREBZF
CHMP6 RIMKLB ALOXE3 HSPD1 TEX35 PATZ1 WRN FASN PIRT ZNF521 TIMM13 ZKSCAN5 EPYC SNX31 CARMIL3 GTPBP10 PRKX GNG10 CD300LB OSM SAV1 ARL13B RPL27 LAYN MAST1
MPST LHPP RRH METTL21C ONECUT1 PRR18 NSUN4 FRMD4A MB LTBP3 CCNL1 CENPP NDUFS6 ZNF280D PAIP2 MIX23 DPEP2 HMGN1 SLC27A1 HDAC6 MMUT MLF1 KBTBD4 TRIB3 RPS24
SLC39A12 CWC25 AKAP13 BPNT2 ZAN MBOAT2 PADI4 SORBS3 ST13 AMBN RBM12B USP12 COL4A3 CRYGD PSMG3 CBLN4 PHYH ARRB1 OAZ1 SSB DRC5 RCN1 EPHA8 BCL2A1 INHBA
ADH4 RIC8A ATF5 IQCK UGDH ZNF438 HYOU1 ADAMTS6 ZNF592 GPR35 KCNG2 TP53 IFT122 KRT17 RDX CBLN2 NEK5 SYNJ1 LOC102723899 PTGER2 BOD1 PSMD4 ARHGAP19 MMP12 KISS1
MRGPRX2 FGFBP3 FPGS SYNE1 MUC15 CXorf65 FOXF2 HPF1 UGT3A1 PAXX CHRNB3 MRPS33 EFHC1 CHD2 KRT36 POPDC2 KRIT1 PLOD1 NDUFA12 DYNC2H1 FARSA SMARCA1 MR1 PUF60 SLC1A5
KLHL14 ARRB2 TM4SF20 C1D RFX1 FGFR3 UBE2E3 GORAB SLC71A1 ICA1L RRAS COQ3 CHRDL1 GSK3B MAK16 MGAT4A GHR FBXO10 LCA5L PNP

Low expression (574):
SYCN, DVL2, STRA6, C5orf47, ULK4, LRRC26, HPSE, AK9, RUNDC1, KRT23, MAN2A2, C8orf33, SYNRG, TRIM54, ADRB2, ZDHHC16, IL17RD, LIPI, MGAT4B, TBCK, THAP7, TRDMT1, ZSCAN10, TAC1, SH3BGRL,
COL14A1, KCNQ4, U2SURP, RNF213, THG1L, ABCA8, GATB, LPIN3, STARD6, MYO1F, SPATA13, HSPA14, POLR3GL, MALSU1, YJU2B, SMCR8, TWF1, ZC3HC1, UBA7, EGLN2, MEGF10, ECM1, PRKCSH, TMCO5A, RASSF7,
CXCR3, KPLCE, FBLN5, DCUN1D3, ANGPTL2, NUAK1, BRMS1, PRKCI, TMEM140, RMND5B, SF3B3, SOST, LRRC73, RCOR1, TAOK3, BTG3, NOL8, S100A14, CD302, LSM4, UCK2, LYPLA2, FAM78A, MMS22L, ITGAL,
PIN1, MYL1, HS3ST1, MMP19, ST6GALNAC6, C16orf86, NCSTN, INTS6L, ITGBL1, DSE, VCPIP1, ARAP2, PCDHB15, MAIP1, SHB, SPEM1, TM9SF2, SCMH1, GGT6, DMP1, TRH, CNKSR2, OPA3, GSTM5, TEAD4,
NUDT9, ZNF613, SLK, MUTYH, GPR21, TXLNA, SLC7A2, IGF2BP2, ROR2, LY86, POLR3C, HMG20B, DFFA, NDUFA2, ATF6, LYSMD1, AMBRA1, MECOM, TMEM139, PLAG1, BAX, RRP36, CRTAP, IL7, ACAP1,
SNRPB2, IGF2BP3, KCNA3, HTR3B, GANC, CACNB4, ITIH4, CETN1, CYP2U1, MINDY2, INO80C, PTK2B, SAA1, MAGEB18, DOK4, KHDRBS1, FMN1, TUFM, GDI2, TBR1, MAT1A, PARP14, NIBAN1, TSC22D2, PLA2G4D,
HMGXB3, CXCL16, NSUN5, PRKD1, SATB2, ZBTB18, SMYD1, CEP162, SLC25A30, TFEC, RAB3GAP2, ALPL, GTF2H1, POU2AF2, CASP3, TLX3, TMC2, ZFAT, RAPGEF3, RYK, TATDN1, AFM, SLC2A12, NHEJ1, SLC26A9,
SF3B5, C2orf69, LARP4B, PSMD2, ANKRD40, NANOS2, CFAP298, LRFN4, TUT7, CCPG1, PI15, VSIG1, CD40LG, GPT, SLC27A5, CRISPLD2, RRAGA, RECQL, ADORA2B, GCM1, GYPC, POC1A, TRAF3, METTL23, CPA2,
UBE2E1, C1RL, TRPM8, OVOS2P, CEP95, GADL1, OR13G1, ACTRT2, LHX6, PFN4, CD177, MARK2, PDCD11, RAB7B, SETD7, CCL20, C10orf71, RBPJL, WWC1, VPS37B, TCAF2, SENP1, STN1, LOC100505478, CLEC6A,
ARHGEF9, APBA2, TMEM62, SKIC2, SIGLEC10, FOSL2, PRP4K, PKP4, MUC13, BRAP, GEN1, CYB5R1, RTL3, CZIB, CCL21, NMRK1, DLGAP1, FGFR1OP2, TAF2, TMCC3, LIN54, SPTLC3, TAL2, METTL13, NCF4,
NQO2, PRSS21, C1orf116, SERINC2, TGM5, MRPS21, NR1H3, OLFML2B, CD226, PHTF1, TNNT3, ABCD2, ZFC3H1, FXYD5, TBCCD1, IPMK, LYAR, NABP2, PCTP, SNX7, ATG9A, TMEM205, TSPO, ZKSCAN8, FNDC11,
B4GALT2, TOPBP1, CANT1, TUSC2, SLC12A8, PKP2, YBX1, C1QTNF12, ANXA10, ANKZF1, IFNGR2, OCSTAMP, AKAP3, H2BC10, E2F4, PSMB7, NCOA2, TLE4, MTF1, TNNI3K, NCKAP1, TM6SF1, CRHR2, SLC26A4, TRMT6,
MFAP5, PCDHAC1, TDRD3, ZNF322, ESRP1, XDH, DISC1, GFM2, P2RY2, CAD, PEBP4, HOXD3, TMEM128, MTMR2, ENTR1, TLR5, ATF4, PRELID3A, MTPN, ADAMTS17, FBXO2, PRRG4, CRH, C3orf38, DNMBP,
HDDC2, PSCA, NAA60, MYO5B, MTA2, PPL, GATA4, GPBAR1, ANKS1B, COL23A1, GTF3C4, FTSJ1, FHL2, RNF40, TOR1AIP1, CIMAP1D, SOFU1, TIPE2, EIF2AK1, CSRNP1, TPK1, C17orf67, NIFK, CIZ1, SAPCD2,
HNRNPH2, TMEM81, ZNF287, RMDN3, NELFE, APOBEC4, CSRNP2, POF1B, CMKLR1, XPOT, PHF3, TRAPPC2, ZNF8, ZNHIT1, CCR7, KCTD15, FOXR1, RBM28, ANKAR, COQ10B, SIAH3, MFAP1, STUB1, MICU1, SIGLECL1,
ZBTB43, NFATC4, SUGCT, TMUB1, FGD4, LRRC8E, NME6, MEI1, MARS1, NDFIP2, NAALAD2, SLC35B4, PLPPR5, TMEM26, SNX4, CBY2, RORC, RGS19, CAND1, GCGR, CDCP1, KIN, GAPDHS, TAS2R39, OAZ2,
DMRT2, HDLBP, ADGRA2, CRABP2, BAZ2A, SLC7A14, BOLA3, ACSM3, BZW2, KNG1, ADAD2, VNN1, ARPP19, SLC28A2, HYCC2, VPS4A, SLC27A3, GRAMD1B, LMX1A, PGBD5, DEPP1, DELE1, ZNF750, TBC1D12, UBR7,
DEPDC1, SORBS2, SIX1, SLC25A45, REL, GDF1, SYCE2, UROS, BORCS8, BDKRB2, GLMN, THUMPD1, LCMT1, CCDC12, DCAF15, GCM2, USH1C, TMEM60, INSM2, UNC119B, SCGB1A1, CCDC198, PAK6, PCDHGC5, ADRA2A,
TAF5L, RAB5IF, CIMIP6, NME1, ACAP3, TMEM120A, TFEB, AGFG2, VAMP7, ABCC1, GBGT1, TBL3, TFB1M, TMEM71, GTF2F2, SIGMAR1, BRS3, THRSP, LXN, ZNF691, PLA2G5, PAQR4, ZNF668, ACSL6, CALU,
BCHE, MIOS, ZNF48, PFDN1, SPDL1, TOMM40L, STARD8, CSNK2B, SCP2, B3GNT4, USP1, PFKFB4, GDPGP1, POLR2G, DDX27, CCDC154, STAB2, COPE, TOMM40, RNF19A, CYP1A2, MAD2L1, ATP2B2, PLPP6, ALDOA,
VPS53, PDE10A, CASS4, BLM, GALNT18, OOSP2, MED23, OXSM, NLRP4, BBLN, AIMP1, PHRF1, IPO13, COXFA4L3, CSNK1D, CCDC42, INTS7, ANKRD33B, WDR70, OCEL1, KCNMB3, CTSE, GPR158, MFAP4, MED10,
TM7SF2, KLC3, SLC60A2, MTIF3, TTI2, SELENOO, TBX15, APOA2, TPX2, UGT1A1, HIBCH, ILF2, CORIN, PCDHB1, BUD23, DHDH, CBX1, SFTPD, CPLX4, PPP1R14B, OGG1, BORA, COPS8, SOX30, TMEM65,
PPP3R1, CDYL, CRACR2A, EIF2B4, GSTO1, GLRA4, CLMP, PRKAR1A, PPP1R3C, GPR88, ISX, LIPM, PRKAG3, ZNF710, CDV3, CPSF4L, NAA10, DPF2, OTUD6B, MAP3K5, PDILT, SLC7A8, P2RX3, DUOXA1

Gene list: periventricular stratum of PcPL
